Organism: Nakaseomyces glabratus CBS 138
Source: Gene Ontology annotations
Aspect: biological process
Evidence codes: IEA electronic annotation

Genes annotated directly: acts upstream of or within, IEA (4):
CAGL0D00550g, CAGL0K02541g, PRS2, PRS5

Further genes annotated to more specific terms (13):
- CAGL0H07887g
- CAGL0A03366g
- CAGL0J05984g
- APT1 (adenine phosphoribosyltransferase APT1)
- CAGL0M12881g
- URA3 (orotidine-5'-phosphate decarboxylase)
- CAGL0H02893g
- CAGL0K05027g
- CAGL0M00484g
- ADE2 (phosphoribosylaminoimidazole carboxylase ADE2)
- CAGL0G07425g
- CAGL0B02794g
- CAGL0K04499g

GO term: ribonucleoside monophosphate biosynthetic process
The chemical reactions and pathways resulting in the formation of a ribonucleoside monophosphate, a compound consisting of a nucleobase linked to a ribose sugar esterified with phosphate on the sugar.
Identifier: GO:0009156
Synonyms: ribonucleoside monophosphate anabolism; ribonucleoside monophosphate biosynthesis; ribonucleoside monophosphate formation; ribonucleoside monophosphate synthesis
Parent terms: is a nucleoside monophosphate biosynthetic process
Child terms with annotated genes: purine ribonucleoside monophosphate biosynthetic process (11); pyrimidine ribonucleoside monophosphate biosynthetic process (2)
